TUBGCP3
Homo sapiens, Harmonizome dataset NURSA Protein-Protein Interactions

tubulin, gamma complex associated protein 3.  (NCBI Entrez Gene Database, 10426)

Link: http://www.ncbi.nlm.nih.gov/gene/10426
Set type: interacting protein
Association: protein-protein associations by co-occurrence of proteins in complexes recovered using IP-MS
Measurement: protein complex by immuno-precipitation followed by mass spectrometry

Genes (9):
- TUBGCP2 (tubulin gamma complex component 2)
- TUBG1 (tubulin gamma 1)
- TUBG2 (tubulin gamma 2)
- NEDD1 (NEDD1 gamma-tubulin ring complex targeting factor)
- TUBGCP4 (tubulin gamma complex component 4)
- TUBGCP6 (tubulin gamma complex component 6)
- MZT2B (mitotic spindle organizing protein 2B)
- TUBGCP5 (tubulin gamma complex component 5)
- NME7 (NME/NM23 family member 7)
